# Intermittent Tremor

Organism: Homo sapiens
Source: Enrichr library DisGeNET
Set type: genes associated with a disease
Resource: https://www.disgenet.org

Genes (9):
- ATP7A (ATPase copper transporting alpha)
- TRH (thyrotropin releasing hormone)
- CYP2D6 (cytochrome P450 family 2 subfamily D member 6 (gene/pseudogene))
- CHRM4 (cholinergic receptor muscarinic 4)
- ADRB2 (adrenoceptor beta 2)
- ACHE (acetylcholinesterase (Yt blood group))
- HTR1A (5-hydroxytryptamine receptor 1A)
- ADORA2A (adenosine A2a receptor)
- SCN8A (sodium voltage-gated channel alpha subunit 8)
